CSNK1G2-AS1 (Homo sapiens): relations recorded in curated interaction databases

CSNK1G2-AS1 interacts with CFTR (IntAct) [PMID 35156780]; CRX (BioGRID) [PMID 25416956]; MDFI (BioGRID) [PMID 25416956]; RBPMS (BioGRID) [PMID 25416956].